# protein complex assembly (GO:0006461)

Organism: Caenorhabditis elegans
Source: WormEnrichr library GO Biological Process GeneRIF
Set type: genes linked to the term through PubMed papers that mention both

Genes (63):
- poml-1 (PON (paraoxonase) and MEC-6 Like)
- coh-3 (Rad21/Rec8-like protein C-terminal eukaryotic domain-containing protein)
- fem-3 (Sex-determination protein fem-3)
- swsn-4 (SWI/SNF chromatin remodeling complex core catalytic subunit swsn-4)
- hmp-1 (Alpha-catenin-like protein hmp-1;Vinculin)
- fkb-6 (peptidylprolyl isomerase)
- fbf-1 (Fem-3 mRNA-binding factor 1)
- unc-18 (Acetylcholine regulator unc-18)
- hmr-1 (Cadherin-related hmr-1)
- tom-1 (Lethal giant larvae homologue 2 domain-containing protein;V-SNARE coiled-coil homology domain-containing protein)
- oma-2 (CCCH-type zinc finger protein oma-2)
- sma-6 (Serine/threonine-protein kinase receptor sma-6)
- unc-82 (Protein kinase domain-containing protein)
- nurf-1 (Bromo domain-containing protein;Bromodomain-containing protein;DDT domain-containing protein;Nucleosome-remodeling factor subunit NURF301;Nucleosome-remodeling factor subunit NURF301-like)
- sma-5 (Mitogen-activated protein kinase sma-5;Protein kinase domain-containing protein)
- daf-16 (Forkhead box protein O)
- coh-4 (Rad21/Rec8-like protein C-terminal eukaryotic domain-containing protein)
- spd-3 (Spindle defective protein 3)
- noca-1 (Non-centrosomal microtubule array protein 1)
- wve-1 (WH2 domain-containing protein;Wiskott-Aldrich syndrome protein family member)
- hcp-4 (HoloCentric chromosome binding Protein)
- zyg-11 (Early embryogenesis protein zyg-11)
- rho-1 (Ras-like GTP-binding protein rhoA)
- gsp-2 (Serine/threonine-protein phosphatase PP1-beta)
- fem-2 (Protein phosphatase fem-2)
- hmp-2 (Armadillo/beta-catenin-like repeat protein;Beta-catenin-like protein hmp-2)
- klp-19 (Kinesin-like protein klp-19)
- sas-6 (Spindle assembly abnormal protein 6)
- vps-50 (Vps54_N domain-containing protein)
- swsn-2.2 (SWI/SNF chromatin-remodeling accessory subunit 2)
- syg-1 (Ig-like domain-containing protein;Synaptogenesis protein syg-1)
- ist-1 (IRS-type PTB domain-containing protein)
- ptrn-1 (Patronin (microtubule-binding protein) homolog)
- cyb-3 (G2/mitotic-specific cyclin-B3)
- ndc-80 (Kinetochore protein ndc-80)
- mdf-2 (HORMA domain-containing protein;Mitotic spindle assembly checkpoint protein MAD2A)
- bub-3 (Mitotic checkpoint protein bub-3)
- lin-41 (Protein lin-41)
- let-418 (Protein let-418)
- ccm-3 (Programmed cell death protein 10 homolog)
- zyg-1 (putative serine/threonine-protein kinase zyg-1)
- eif-3.K (Eukaryotic translation initiation factor 3 subunit K)
- ska-1 (SKA complex subunit 1)
- mdf-1 (uncharacterized protein)
- mec-6 (Mechanosensory abnormality protein 6)
- fem-1 (Sex-determining protein fem-1)
- npp-20 (Protein SEC13 homolog)
- sma-10 (Leucine-rich repeats and immunoglobulin-like domains protein sma-10)
- unc-13 (Phorbol ester/diacylglycerol-binding protein unc-13;Protein kinase C)
- dhc-1 (Dynein heavy chain, cytoplasmic)
- cyk-4 (Rac GTPase-activating protein 1)
- csn-5 (COP9 signalosome complex subunit 5)
- mec-4 (Degenerin mec-4)
- oma-1 (CCCH-type zinc finger protein oma-1)
- gei-17 (E3 SUMO-protein ligase gei-17)
- lin-35 (Retinoblastoma-like protein homolog lin-35)
- ham-3 (SWI/SNF chromatin-remodeling accessory subunit 1)
- klp-7 (Kinesin-like protein)
- zen-4 (Kinesin-like protein)
- mel-28 (Protein mel-28)
- atfs-1 (Stress activated transcription factor atfs-1)
- tbg-1 (Tubulin gamma chain)
- knl-1 (Outer kinetochore KNL1 complex subunit knl-1)
